Hypergonadotropic hypogonadism
Homo sapiens, Human Phenotype Ontology gene annotations

Reduced function of the gonads (testes in males or ovaries in females) associated with excess pituitary gonadotropin secretion and resulting in delayed sexual development and growth delay.

Identifier: HP:0000815
Synonyms: Hypergonadotrophic hypogonadism; Primary hypogonadism
Parent terms: is a Hypogonadism

Genes with this phenotype in their diseases (64):
- AHSG (alpha 2-HS glycoprotein): Alopecia-intellectual disability syndrome (ORPHA:2850, frequent)
- ALMS1 (ALMS1 centrosome and basal body associated protein): Alström syndrome (ORPHA:64, frequent); Alstrom syndrome (OMIM:203800)
- AMACR (alpha-methylacyl-CoA racemase): alpha-methylacyl-CoA racemase deficiency (OMIM:614307)
- APTX (aprataxin): coenzyme Q10 deficiency, primary, 1 (OMIM:607426)
- BMP15 (bone morphogenetic protein 15): ovarian dysgenesis 2 (OMIM:300510, 2/2)
- BMPR1B (bone morphogenetic protein receptor type 1B): acromesomelic dysplasia 3 (OMIM:609441, 1/1)
- BRCC3 (BRCA1/BRCA2-containing complex subunit 3): Moyamoya angiopathy-short stature-facial dysmorphism-hypergonadotropic hypogonadism syndrome (ORPHA:280679, frequent)
- CLPP (caseinolytic mitochondrial matrix peptidase proteolytic subunit): Perrault syndrome 3 (OMIM:614129)
- COQ2 (coenzyme Q2, polyprenyltransferase): coenzyme Q10 deficiency, primary, 1 (OMIM:607426)
- CTDP1 (CTD phosphatase 1): congenital cataracts-facial dysmorphism-neuropathy syndrome (OMIM:604168)
- CYB5A (cytochrome b5 type A): 46,XY difference of sex development due to isolated 17,20-lyase deficiency (ORPHA:90796, very frequent)
- CYP17A1 (cytochrome P450 family 17 subfamily A member 1): 46,XY difference of sex development due to isolated 17,20-lyase deficiency (ORPHA:90796, very frequent)
- CYP19A1 (cytochrome P450 family 19 subfamily A member 1): aromatase deficiency (OMIM:613546); Aromatase deficiency (ORPHA:91, very frequent)
- DCAF17 (DDB1 and CUL4 associated factor 17): Woodhouse-Sakati syndrome (OMIM:241080)
- DHH (desert hedgehog signaling molecule): 46,XY gonadal dysgenesis-motor and sensory neuropathy syndrome (OMIM:607080, 2/2)
- DHX37 (DEAH-box helicase 37): 46,XY partial gonadal dysgenesis (ORPHA:251510, very frequent)
- FANCA (FA complementation group A): Fanconi anemia complementation group A (OMIM:227650)
- FANCB (FA complementation group B): Fanconi anemia complementation group B (OMIM:300514)
- FANCC (FA complementation group C): Fanconi anemia complementation group C (OMIM:227645)
- FANCD2 (FA complementation group D2): Fanconi anemia complementation group D2 (OMIM:227646, 1/29)
- FANCE (FA complementation group E): Fanconi anemia complementation group E (OMIM:600901)
- FOXL2 (forkhead box L2): Blepharophimosis-ptosis-epicanthus inversus syndrome plus (ORPHA:572333, occasional)
- GALK1 (galactokinase 1): Galactokinase deficiency (ORPHA:79237, occasional)
- GALT (galactose-1-phosphate uridylyltransferase): classic galactosemia (OMIM:230400)
- GATA4 (GATA binding protein 4): 46,XY partial gonadal dysgenesis (ORPHA:251510, very frequent)
- GNAS (GNAS complex locus): Pseudohypoparathyroidism type 1A (ORPHA:79443, occasional); Pseudohypoparathyroidism type 1C (ORPHA:79444, occasional)
- ITGB6 (integrin subunit beta 6): Alopecia-intellectual disability syndrome (ORPHA:2850, frequent)
- LEP (leptin): Obesity due to congenital leptin deficiency (ORPHA:66628, very frequent)
- LEPR (leptin receptor): obesity due to leptin receptor gene deficiency (OMIM:614963, 3/3); Obesity due to leptin receptor gene deficiency (ORPHA:179494, very frequent)
- LHCGR (luteinizing hormone/choriogonadotropin receptor): Leydig cell hypoplasia, type 1 (OMIM:238320)
- LIG3 (DNA ligase 3): Mitochondrial neurogastrointestinal encephalomyopathy (ORPHA:298, occasional)
- LMNA (lamin A/C): dilated cardiomyopathy-hypergonadotropic hypogonadism syndrome (OMIM:212112); Dilated cardiomyopathy-hypergonadotropic hypogonadism syndrome (ORPHA:2229, very frequent)
- LSS (lanosterol synthase): Alopecia-intellectual disability syndrome (ORPHA:2850, frequent)
- MANF (mesencephalic astrocyte derived neurotrophic factor): diabetes, deafness, developmental delay, and short stature syndrome (OMIM:620651, 1/2)
- MAP3K1 (mitogen-activated protein kinase kinase kinase 1): 46,XY partial gonadal dysgenesis (ORPHA:251510, very frequent)
- MGME1 (mitochondrial genome maintenance exonuclease 1): Progressive external ophthalmoplegia-myopathy-emaciation syndrome (ORPHA:352447, very rare); mitochondrial DNA depletion syndrome 11 (OMIM:615084)
- MRE11 (MRE11 double strand break repair nuclease): Ataxia-telangiectasia-like disorder (ORPHA:251347, occasional)
- MRPS7 (mitochondrial ribosomal protein S7): combined oxidative phosphorylation deficiency 34 (OMIM:617872, 1/2)
- NR0B1 (nuclear receptor subfamily 0 group B member 1): 46,XY partial gonadal dysgenesis (ORPHA:251510, very frequent)
- NR5A1 (nuclear receptor subfamily 5 group A member 1): 46,XY partial gonadal dysgenesis (ORPHA:251510, very frequent)
- NUP107 (nucleoporin 107): ovarian dysgenesis 6 (OMIM:618078, 5/5)
- PMM2 (phosphomannomutase 2): PMM2-congenital disorder of glycosylation (OMIM:212065)
- POLA1 (DNA polymerase alpha 1, catalytic subunit): X-linked intellectual disability, Van Esch type (ORPHA:163976, very frequent)
- POLG (DNA polymerase gamma, catalytic subunit): Mitochondrial neurogastrointestinal encephalomyopathy (ORPHA:298, occasional); progressive external ophthalmoplegia with mitochondrial DNA deletions, autosomal dominant 1 (OMIM:157640)
- POLR1C (RNA polymerase I and III subunit C): Hypomyelination-hypogonadotropic hypogonadism-hypodontia syndrome (ORPHA:88637, very frequent)
- POLR3A (RNA polymerase III subunit A): Hypomyelination-hypogonadotropic hypogonadism-hypodontia syndrome (ORPHA:88637, very frequent)
- POLR3B (RNA polymerase III subunit B): Hypomyelination-hypogonadotropic hypogonadism-hypodontia syndrome (ORPHA:88637, very frequent)
- PRORP (protein only RNase P catalytic subunit): combined oxidative phosphorylation deficiency 54 (OMIM:619737, 3/8)
- RIN2 (Ras and Rab interactor 2): RIN2 syndrome (ORPHA:217335, occasional); RIN2 syndrome (OMIM:613075, occasional)
- RRM2B (ribonucleotide reductase regulatory TP53 inducible subunit M2B): Mitochondrial neurogastrointestinal encephalomyopathy (ORPHA:298, occasional)
- SAMD9 (sterile alpha motif domain containing 9): MIRAGE syndrome (OMIM:617053, 2/11)
- SCP2 (sterol carrier protein 2): sterol carrier protein 2 deficiency (OMIM:613724, 1/1)
- SIL1 (SIL1 nucleotide exchange factor): Marinesco-Sjogren syndrome (OMIM:248800, 19/21)
- SLC29A3 (solute carrier family 29 member 3): H syndrome (OMIM:602782)
- SOX9 (SRY-box transcription factor 9): 46,XY partial gonadal dysgenesis (ORPHA:251510, very frequent)
- SQSTM1 (sequestosome 1): neurodegeneration with ataxia, dystonia, and gaze palsy, childhood-onset (OMIM:617145, 2/2)
- SRY (sex determining region Y): 46,XY sex reversal 1 (OMIM:400044, 1/1); 46,XY partial gonadal dysgenesis (ORPHA:251510, very frequent)
- TWNK (twinkle mtDNA helicase): Perrault syndrome 5 (OMIM:616138); mitochondrial DNA depletion syndrome 7 (hepatocerebral type) (OMIM:271245)
- TYMP (thymidine phosphorylase): Mitochondrial neurogastrointestinal encephalomyopathy (ORPHA:298, occasional)
- VAMP7 (vesicle associated membrane protein 7): 46,XY partial gonadal dysgenesis (ORPHA:251510, very frequent)
- WT1 (WT1 transcription factor): Frasier syndrome (ORPHA:347, very frequent); 46,XY partial gonadal dysgenesis (ORPHA:251510, very frequent)
- WWOX (WW domain containing oxidoreductase): 46,XY partial gonadal dysgenesis (ORPHA:251510, very frequent)
- ZBTB20 (zinc finger and BTB domain containing 20): Primrose syndrome (OMIM:259050, occasional)
- ZFPM2 (zinc finger protein, FOG family member 2): 46,XY partial gonadal dysgenesis (ORPHA:251510, very frequent)
